thrombopoietin-mediated signaling pathway
Mus musculus, Gene Ontology annotations

The series of molecular signals initiated by thrombopoietin binding to its receptor on the surface of a target cell, and ending with the regulation of a downstream cellular process, e.g. transcription.

Identifier: GO:0038163
Synonyms: THPO signaling pathway; THPO/MPL signaling pathway; thrombopoietin receptor signaling pathway
Parent terms: is a chemokine-mediated signaling pathway
Aspect: biological process
Evidence codes: IBA biological aspect of ancestor; IDA direct assay; IEA electronic annotation; IGI genetic interaction; IMP mutant phenotype; ISO sequence orthology

Genes annotated directly (7):
- Cib1 (calcium and integrin binding 1): involved in, IMP PMID:22128142
- Jak2 (Janus kinase 2): acts upstream of or within, ISO | involved in, IEA; ISO
- Mpl (Mpl proto-oncogene, thrombopoietin receptor): acts upstream of or within, ISO | involved in, IDA PMID:25468569; IBA; IEA; ISO
- Rbm15 (RNA binding motif protein 15): involved in, IDA PMID:25468569
- Sh2b3 (SH2B adaptor protein 3): acts upstream of negative effect, IGI with Ldlr PMID:27430239 | acts upstream of or within negative effect, ISO | involved in, IMP PMID:15337790; IBA; IEA
- Stat5a (signal transducer and activator of transcription 5A): involved in, IEA; ISO
- Thpo (thrombopoietin): acts upstream of or within, ISO | involved in, IDA PMID:22128142; IBA; IEA; ISO
